GO term: deoxyribonucleoside triphosphate catabolic process
Species: Sus scrofa
Database: Gene Ontology annotations
Description: The chemical reactions and pathways resulting in the breakdown of a deoxyribonucleoside triphosphate, a compound consisting of a nucleobase linked to a deoxyribose sugar esterified with triphosphate on the sugar.
Identifier: GO:0009204
Synonyms: deoxyribonucleoside triphosphate breakdown; deoxyribonucleoside triphosphate catabolism; deoxyribonucleoside triphosphate degradation
Parent terms: is a nucleotide catabolic process; is a deoxyribonucleoside triphosphate metabolic process; is a deoxyribose phosphate catabolic process
Child terms with annotated genes: dGTP catabolic process (2); dCTP catabolic process (1); dATP catabolic process (1); dUTP catabolic process (1)
Aspect: biological process
Evidence codes: IEA electronic annotation

Genes annotated directly (1):
- ITPA (inosine triphosphatase): involved in, IEA

Further genes annotated to more specific terms (4):
- DCTPP1 (dCTP pyrophosphatase 1)
- DUT (deoxyuridine triphosphatase)
- NUDT15 (nudix hydrolase 15)
- SAMHD1 (SAM and HD domain containing deoxynucleoside triphosphate triphosphohydrolase 1)
